# oxidoreductase activity, acting on NAD(P)H

Organism: Bos taurus
Source: Gene Ontology annotations
Aspect: molecular function
Evidence codes: IEA electronic annotation

Catalysis of an oxidation-reduction (redox) reaction in which NADH or NADPH acts as a hydrogen or electron donor and reduces a hydrogen or electron acceptor.

Genes annotated directly: enables, IEA (7):
- ND4L (NADH dehydrogenase subunit 4L)
- NDOR1 (NADPH dependent diflavin oxidoreductase 1)
- NDUFS1 (NADH:ubiquinone oxidoreductase core subunit S1)
- NDUFS2 (NADH:ubiquinone oxidoreductase core subunit S2)
- NDUFS3 (NADH:ubiquinone oxidoreductase core subunit S3)
- NDUFS8 (NADH:ubiquinone oxidoreductase core subunit S8)
- RNLS (renalase, FAD dependent amine oxidase)

Further genes annotated to more specific terms (49):
A0AAA9SEY3, AIFM2, AKR1C3, AMBP, CBR1, CBR4, CRYZ, CYB5R1, CYB5R2, CYB5R3, CYB5R4, CYB5R5, CYBA, CYBB, DUOX1, DUOX2, FMO5, KMO, MICAL1, MT-ND1, MT-ND5, MTRR, NCF1, ND1, ND2,
ND3, ND4, ND5, ND6, NDUFA10, NDUFA13, NDUFA9, NDUFAB1, NDUFB7, NDUFS4, NDUFS7, NDUFV1, NDUFV2, NOX3, NOX4, NOX5, NQO1, POR, PYROXD1, RTN4IP1, TP53I3, TXNRD1, VAT1, VAT1L

Identifier: GO:0016651
Parent terms: is a oxidoreductase activity
Child terms with annotated genes: NADH dehydrogenase activity (27); NADPH dehydrogenase activity (10); oxidoreductase activity, acting on NAD(P)H, heme protein as acceptor (9); oxidoreductase activity, acting on NAD(P)H, quinone or similar compound as acceptor (32); oxidoreductase activity, acting on NAD(P)H, oxygen as acceptor (13); methylselenol reductase activity (1); methylseleninic acid reductase activity (1)
